Relations of Homo sapiens PCDHB14 in curated interaction databases, through Pathway Commons

PCDHB14 interacts with AKAP8L (IntAct/BioGRID) [PMID 32296183]; GOLGA6L9 (IntAct/BioGRID) [PMID 32296183]; HNRNPK (IntAct/BioGRID) [PMID 25416956, 32296183]; HNRNPR (IntAct/BioGRID) [PMID 32296183]; KHDRBS3 (IntAct/BioGRID) [PMID 32296183]; KRT27 (IntAct/BioGRID) [PMID 32296183]; KRTAP6-3 (BioGRID) [PMID 32296183]; MTUS2 (IntAct/BioGRID) [PMID 32296183]; PCDHA11 (BioGRID) [PMID 33961781]; PCDHA9 (BioGRID) [PMID 33961781]; PSTPIP1 (IntAct/BioGRID) [PMID 25416956, 32296183]; PURB (IntAct/BioGRID) [PMID 32296183]; RBMX (IntAct/BioGRID) [PMID 30886144, 32296183]; RBMY1A1 (IntAct/BioGRID) [PMID 25416956, 32296183]; RBMY1F (IntAct/BioGRID) [PMID 25416956, 32296183]; RBMY1J (IntAct/BioGRID) [PMID 25416956, 32296183]; RNF123 (BioGRID) [PMID 29676528]; RNF182 (BioGRID) [PMID 35688944]; SRSF3 (IntAct/BioGRID) [PMID 32296183]; TRA2B (IntAct/BioGRID) [PMID 32296183]; VIRMA (BioGRID) [PMID 29507755].